Set: rRNA processing (GO:0006364)
Species: Drosophila melanogaster
Database: FlyEnrichr library GO Biological Process GeneRIF Predicted zscore
Set type: genes predicted for the term from their co-expression with genes already linked to it

Genes (29):
- Ada3 (transcriptional Adaptor 3)
- asl (asterless)
- asun (asunder)
- Bub3 (Bub3)
- Caf1-55 (Chromatin assembly factor 1, p55 subunit)
- Cbp80 (cap binding protein 80)
- Cdc6 (Cell division cycle 6)
- Ctps (CTP synthase)
- ebi (ebi)
- FLASH (FLICE-associated huge protein)
- HDAC1 (Histone deacetylase 1)
- His2Av (Histone H2A variant)
- Hpf1 (Histone PARylation factor 1)
- hpo (hippo)
- Mcm10 (Minichromosome maintenance 10)
- MRG15 (MORF-related gene 15)
- Ns1 (Nucleostemin 1)
- Pbp49 (PSEA-binding protein 49kD)
- pea (peanuts)
- pnut (peanut)
- polo (polo)
- pont (pontin)
- Prp19 (Pre-RNA processing factor 19)
- rept (reptin)
- Sce (Sex combs extra)
- Su(var)205 (Suppressor of variegation 205)
- thoc5 (thoc5)
- wls (wntless)
- YL-1 (YL-1)
